Organism: Homo sapiens
Source: Harmonizome dataset ENCODE Transcription Factor Targets (part 1 of 4)
Set type: transcription factor
Association: target gene-transcription factor associations by binding of transcription factor near transcription start site of gene
Measurement: transcription factor DNA-binding by ChIP-seq

Genes (10897):
A2ML1, A4GALT, AAAS, AACS, AAGAB, AAK1, AAMDC, AAMP, AANAT, AAR2, AARS1, AARS2, AARSD1, AASDH, AASDHPPT, AASS, AATF, ABCA1, ABCA11P, ABCA12, ABCA15P, ABCA17P, ABCA2, ABCA3, ABCA5,
ABCA7, ABCA8, ABCB10, ABCB4, ABCB6, ABCB7, ABCB8, ABCB9, ABCC1, ABCC10, ABCC13, ABCC4, ABCC5, ABCD1, ABCD2, ABCD3, ABCD4, ABCE1, ABCF2, ABCF3, ABHD10, ABHD11, ABHD12, ABHD13, ABHD14A,
ABHD14A-ACY1, ABHD14B, ABHD15, ABHD17A, ABHD17B, ABHD17C, ABHD18, ABHD2, ABHD3, ABHD4, ABHD5, ABHD6, ABHD8, ABI1, ABI2, ABI3, ABITRAM, ABL2, ABLIM2, ABLIM3, ABO, ABR, ABRACL, ABRAXAS1, ABRAXAS2,
ABT1, ABTB1, ABTB2, ACAA1, ACAA2, ACACA, ACAD10, ACAD11, ACAD8, ACAD9, ACADM, ACADS, ACADSB, ACADVL, ACAP1, ACAP2, ACAP3, ACAT1, ACAT2, ACBD3, ACBD4, ACBD5, ACBD6, ACBD7, ACCS,
ACD, ACE, ACER2, ACER3, ACHE, ACIN1, ACKR1, ACKR2, ACKR3, ACLY, ACO1, ACO2, ACOT13, ACOT7, ACOT8, ACOT9, ACOX1, ACOX3, ACP1, ACP2, ACP5, ACP6, ACSF2, ACSF3, ACSL1,
ACSL3, ACSL4, ACSL5, ACSM1, ACSM3, ACSM4, ACSM5, ACSS1, ACSS2, ACTA2, ACTB, ACTG1, ACTL10, ACTL6A, ACTL6B, ACTL8, ACTMAP, ACTN1, ACTN3, ACTN4, ACTR10, ACTR1A, ACTR1B, ACTR2, ACTR3,
ACTR3B, ACTR3C, ACTR5, ACTR6, ACTR8, ACTRT3, ACVR1, ACVR1B, ACVR2A, ACVR2B, ACVRL1, ACY1, ACY3, ACYP1, ACYP2, ADA, ADAD2, ADAM10, ADAM15, ADAM17, ADAM19, ADAM22, ADAM28, ADAM3A, ADAM9,
ADAMTS14, ADAMTS17, ADAMTS3, ADAMTS4, ADAMTS6, ADAMTSL2, ADAMTSL4, ADAMTSL5, ADAP1, ADAR, ADARB1, ADARB2, ADAT1, ADAT2, ADAT3, ADCK1, ADCK2, ADCK5, ADCY3, ADCY4, ADCYAP1, ADD1, ADD2, ADD3, ADGB,
ADGRA2, ADGRB2, ADGRB3, ADGRD1, ADGRE2, ADGRE3, ADGRE5, ADGRF3, ADGRG3, ADGRG5, ADGRG7, ADGRL1, ADGRV1, ADH5, ADHFE1, ADI1, ADIPOR1, ADIPOR2, ADIRF, ADISSP, ADK, ADM, ADNP, ADNP2, ADO,
ADORA2A, ADORA2B, ADPGK, ADPRH, ADPRHL1, ADPRM, ADPRS, ADRA2B, ADRB1, ADRB2, ADRM1, ADSL, ADSS1, ADSS2, ADTRP, AEBP2, AEN, AFAP1-AS1, AFAP1L2, AFDN, AFDN-DT, AFF1, AFF3, AFF4, AFG1L,
AFG2A, AFG2B, AFG3L2, AFMID, AFTPH, AGA, AGAP11, AGAP3, AGBL2, AGBL3, AGBL5, AGER, AGFG1, AGFG2, AGGF1, AGK, AGL, AGO1, AGO2, AGO3, AGO4, AGPAT1, AGPAT2, AGPAT3, AGPAT4,
AGPAT5, AGPS, AGRN, AGTPBP1, AGTRAP, AHCTF1, AHCY, AHCYL1, AHCYL2, AHDC1, AHI1, AHI1-DT, AHNAK, AHNAK2, AHR, AHSA1, AHSA2P, AHSP, AICDA, AIDA, AIF1L, AIFM1, AIFM2, AIFM3, AIG1,
AIM2, AIMP1, AIMP2, AIP, AIRIM, AJM1, AJUBA, AK1, AK2, AK3, AK4, AK7, AK8, AK9, AKAP1, AKAP10, AKAP11, AKAP13, AKAP17A, AKAP5, AKAP8, AKAP8L, AKAP9, AKIP1, AKIRIN1,
AKIRIN2, AKR1A1, AKR1B1, AKR1B15, AKR1C1, AKR1E2, AKR7A2, AKT1, AKT1S1, AKT2, AKTIP, ALAD, ALAS1, ALCAM, ALDH16A1, ALDH18A1, ALDH1A1, ALDH1A2, ALDH1B1, ALDH1L2, ALDH2, ALDH3A2, ALDH3B1, ALDH4A1, ALDH5A1,
ALDH6A1, ALDH9A1, ALDOA, ALDOC, ALG1, ALG10, ALG10B, ALG11, ALG12, ALG13, ALG14, ALG2, ALG3, ALG5, ALG6, ALG8, ALG9, ALK, ALKAL2, ALKBH1, ALKBH2, ALKBH3, ALKBH4, ALKBH5, ALKBH6,
ALKBH7, ALKBH8, ALMS1, ALOX12, ALOX5, ALOXE3, ALPK1, ALPL, ALS2, ALS2CL, ALX4, ALYREF, AMACR, AMBRA1, AMD1, AMDHD1, AMDHD2, AMER1, AMFR, AMHR2, AMIGO2, AMIGO3, AMMECR1L, AMN1, AMOTL1,
AMPD2, AMT, AMZ2, AMZ2P1, ANAPC1, ANAPC10, ANAPC11, ANAPC13, ANAPC15, ANAPC16, ANAPC2, ANAPC4, ANAPC5, ANAPC7, ANG, ANGEL1, ANGEL2, ANGPTL5, ANGPTL6, ANK1, ANK2, ANKAR, ANKFY1, ANKH, ANKHD1,
ANKHD1-EIF4EBP3, ANKIB1, ANKLE1, ANKMY1, ANKMY2, ANKRA2, ANKRD10, ANKRD11, ANKRD12, ANKRD13A, ANKRD13B, ANKRD13C, ANKRD13C-DT, ANKRD13D, ANKRD16, ANKRD17, ANKRD18B, ANKRD18DP, ANKRD2, ANKRD20A11P, ANKRD20A2P, ANKRD20A3P, ANKRD20A4P, ANKRD24, ANKRD26,
ANKRD27, ANKRD28, ANKRD30BL, ANKRD31, ANKRD33, ANKRD33B, ANKRD34A, ANKRD34C, ANKRD36, ANKRD36B, ANKRD37, ANKRD39, ANKRD40, ANKRD42, ANKRD44, ANKRD45, ANKRD46, ANKRD49, ANKRD50, ANKRD52, ANKRD54, ANKRD6, ANKRD62P1-PARP4P3, ANKRD63, ANKRD65,
ANKRD9, ANKS1A, ANKS3, ANKS6, ANKZF1, ANLN, ANO10, ANO4, ANO6, ANO8, ANO9, ANP32A, ANP32B, ANP32E, ANPEP, ANTKMT, ANTXR2, ANXA1, ANXA11, ANXA2, ANXA2R, ANXA4, ANXA5, ANXA6, ANXA7,
AOPEP, AOX1, AP1AR, AP1B1, AP1G1, AP1G2, AP1M1, AP1S1, AP1S2, AP1S3, AP2A1, AP2A2, AP2B1, AP2M1, AP2S1, AP3B1, AP3B2, AP3D1, AP3M1, AP3M2, AP3S1, AP3S2, AP4B1, AP4E1, AP4M1,
AP4S1, AP5M1, AP5S1, AP5Z1, APAF1, APBA1, APBA3, APBB1IP, APBB2, APBB3, APC, APEH, APEX1, APEX2, APH1A, APH1B, API5, APIP, APLF, APLNR, APLP1, APLP2, APMAP, APOA1, APOA5,
APOBEC3B, APOBEC3C, APOBEC3D, APOBEC3H, APOBEC4, APOBR, APOC1, APOC1P1, APOC4, APOC4-APOC2, APOD, APOE, APOL1, APOL2, APOL4, APOL6, APOLD1, APOM, APOO, APOOL, APP, APPBP2, APPL1, APPL2, APRT,
APTX, AQP1, AQP10, AQP11, AQP3, AQP6, AQP8, AQR, ARAF, ARAP1, ARAP2, ARAP3, ARB2A, ARB2BP, ARC, ARCN1, AREL1, ARF1, ARF3, ARF4, ARF5, ARF6, ARFGAP1, ARFGAP2, ARFGAP3,
ARFGEF1, ARFGEF2, ARFIP1, ARFIP2, ARFRP1, ARG2, ARGFXP2, ARGLU1, ARHGAP1, ARHGAP10, ARHGAP11A, ARHGAP11B, ARHGAP12, ARHGAP15, ARHGAP17, ARHGAP18, ARHGAP19, ARHGAP19-SLIT1, ARHGAP21, ARHGAP22, ARHGAP24, ARHGAP25, ARHGAP26, ARHGAP27, ARHGAP30,
ARHGAP31, ARHGAP33, ARHGAP4, ARHGAP42, ARHGAP44, ARHGAP45, ARHGAP5, ARHGAP5-AS1, ARHGAP9, ARHGDIA, ARHGDIB, ARHGEF1, ARHGEF11, ARHGEF12, ARHGEF15, ARHGEF16, ARHGEF17, ARHGEF18, ARHGEF2, ARHGEF25, ARHGEF26, ARHGEF26-AS1, ARHGEF39, ARHGEF40, ARHGEF6,
ARID1A, ARID1B, ARID2, ARID3A, ARID3B, ARID3C, ARID4A, ARID4B, ARID5A, ARID5B, ARIH1, ARIH2, ARIH2OS, ARK2N, ARL1, ARL10, ARL11, ARL13B, ARL14EP, ARL15, ARL16, ARL2, ARL2-SNX15, ARL2BP, ARL3,
ARL4A, ARL4C, ARL4D, ARL5A, ARL5B, ARL6, ARL6IP1, ARL6IP4, ARL6IP5, ARL6IP6, ARL8A, ARL8B, ARMC1, ARMC10, ARMC2, ARMC5, ARMC6, ARMC7, ARMC8, ARMC9, ARMCX2, ARMCX3, ARMCX5, ARMCX5-GPRASP2, ARMCX6,
ARMH1, ARMH3, ARMH4, ARNT, ARPC1A, ARPC1B, ARPC2, ARPC3, ARPC4, ARPC4-TTLL3, ARPC5, ARPC5L, ARPP19, ARRB1, ARRB2, ARRDC1, ARRDC1-AS1, ARRDC2, ARRDC3, ARRDC4, ARSB, ARSK, ART3, ART4, ART5,
ARTN, ARV1, ARVCF, ARX, ASAH1, ASAH2B, ASAP1, ASAP2, ASAP3, ASB1, ASB13, ASB15, ASB16-AS1, ASB2, ASB3, ASB6, ASB7, ASB8, ASB9P1, ASCC1, ASCC2, ASCC3, ASCL1, ASF1A, ASF1B,
ASGR1, ASH1L, ASH2L, ASIC1, ASIC4, ASL, ASNS, ASNSD1, ASPH, ASPHD1, ASPHD2, ASPM, ASPNAT, ASPSCR1, ASTE1, ASTL, ASXL1, ASXL2, ASXL3, ATAD1, ATAD2, ATAD2B, ATAD3A, ATAD3B, ATAD5,
ATE1, ATF1, ATF2, ATF3, ATF4, ATF5, ATF6, ATF6B, ATF7, ATF7IP, ATF7IP2, ATG10, ATG101, ATG12, ATG13, ATG14, ATG16L1, ATG16L2, ATG2A, ATG2B, ATG3, ATG4A, ATG4B, ATG4C, ATG4D,
ATG5, ATG7, ATG9A, ATG9B, ATIC, ATL1, ATL2, ATL3, ATM, ATMIN, ATN1, ATOSA, ATOSB, ATOX1, ATP10D, ATP11A, ATP11B, ATP13A1, ATP13A2, ATP1A1, ATP1A1-AS1, ATP1B1, ATP1B2, ATP1B3, ATP2A1,
ATP2A2, ATP2A3, ATP2B4, ATP2C1, ATP5F1A, ATP5F1B, ATP5F1C, ATP5F1D, ATP5F1E, ATP5IF1, ATP5MC1, ATP5MC2, ATP5MC3, ATP5ME, ATP5MF, ATP5MF-PTCD1, ATP5MG, ATP5MJ, ATP5PB, ATP5PD, ATP5PF, ATP5PO, ATP6AP1, ATP6AP2, ATP6V0A1,
ATP6V0A2, ATP6V0B, ATP6V0C, ATP6V0CP3, ATP6V0D1, ATP6V0E1, ATP6V0E2, ATP6V1A, ATP6V1B2, ATP6V1C1, ATP6V1D, ATP6V1E1, ATP6V1F, ATP6V1G1, ATP6V1G2, ATP6V1H, ATP7A, ATP7B, ATP8A1, ATP8A2, ATP8B2, ATP8B3, ATP9B, ATPAF1, ATPAF2,
ATPSCKMT, ATR, ATRAID, ATRIP, ATRN, ATRX, ATXN1, ATXN10, ATXN1L, ATXN2, ATXN2L, ATXN3, ATXN7, ATXN7L1, ATXN7L2, ATXN7L3, ATXN7L3B, AUH, AUNIP, AUP1, AURKA, AURKAIP1, AURKB, AURKC, AUTS2,
AVEN, AVIL, AVL9, AVPI1, AVPR2, AXDND1, AXIN1, AXIN2, AXL, AZGP1P1, AZI2, AZIN1, AZIN2, B2M, B3GALNT2, B3GALT2, B3GALT4, B3GALT6, B3GAT3, B3GLCT, B3GNT1, B3GNT2, B3GNT4, B3GNT5, B3GNT7,
B3GNT8, B4GALNT1, B4GALT1, B4GALT2, B4GALT3, B4GALT4, B4GALT5, B4GALT6, B4GALT7, B9D1, B9D2, BABAM1, BABAM2, BACC1, BACH1, BACH2, BAD, BAG1, BAG2, BAG3, BAG4, BAG5, BAGE, BAGE2, BAGE3,
BAGE4, BAGE5, BAHCC1, BAHD1, BAIAP2, BAIAP2L1, BAIAP3, BAK1, BAMBI, BANF1, BANK1, BANP, BAP1, BARD1, BARHL1, BASP1, BASP1-AS1, BATF, BATF2, BATF3, BAX, BAZ1A, BAZ1B, BAZ2A, BAZ2B,
BBC3, BBIP1, BBLN, BBOF1, BBS1, BBS10, BBS12, BBS2, BBS4, BBS5, BBS7, BBS9, BBX, BCAM, BCAN, BCAP29, BCAP31, BCAR1, BCAR3, BCAS2, BCAS3, BCAS4, BCAT1, BCAT2, BCCIP,
BCDIN3D, BCKDHA, BCKDHB, BCKDK, BCL10, BCL11A, BCL2, BCL2A1, BCL2L1, BCL2L11, BCL2L12, BCL2L13, BCL2L15, BCL2L2, BCL2L2-PABPN1, BCL3, BCL6, BCL6B, BCL7A, BCL7B, BCL7C, BCL9, BCL9L, BCLAF1, BCO2,
BCOR, BCR, BCRP2, BCRP3, BCS1L, BDH1, BDH2, BDNF-AS, BDP1, BECN1, BEND3, BEND6, BEST1, BEST4, BET1, BET1L, BEX4, BFAR, BHLHE22, BHLHE40, BHLHE41, BHMT, BICD1, BICD2, BICDL1,
BICDL3P, BICRA, BID, BIK, BIN1, BIN2, BIN3, BIRC2, BIRC3, BIRC5, BIRC6, BIVM, BKGD, BLCAP, BLK, BLM, BLMH, BLNK, BLOC1S1, BLOC1S1-RDH5, BLOC1S2, BLOC1S3, BLOC1S4, BLOC1S5, BLOC1S5-TXNDC5,
BLOC1S6, BLTP2, BLVRA, BLVRB, BLZF1, BMAL1, BMAL2, BMF, BMI1, BMP1, BMP10, BMP2, BMP2K, BMP8B, BMPR1A, BMPR2, BMS1, BMS1P4, BNIP1, BNIP2, BNIP3, BNIP3L, BOD1, BOD1L1, BOK,
BOK-AS1, BOLA1, BOLA3, BOLA3-DT, BOP1, BORA, BORCS5, BORCS6, BORCS7, BORCS7-ASMT, BORCS8, BORCS8-MEF2B, BPGM, BPHL, BPIFA2, BPNT1, BPNT2, BPTF, BRAF, BRAP, BRAT1, BRCA1, BRCA2, BRCC3, BRD10,
BRD3, BRD3OS, BRD4, BRD7, BRD7P3, BRD8, BRD9, BRF2, BRI3BP, BRICD5, BRINP1, BRIP1, BRIX1, BRK1, BRME1, BRMS1, BRMS1L, BROX, BRPF1, BRPF3, BRSK2, BRWD1, BRWD1-AS1, BRWD3, BSCL2,
BSDC1, BSG, BSN, BSN-DT, BST2, BTAF1, BTBD1, BTBD10, BTBD17, BTBD18, BTBD19, BTBD6, BTBD7, BTBD8, BTBD9, BTD, BTF3, BTF3L4, BTG1, BTG2, BTG3, BTK, BTN1A1, BTN2A1, BTN2A2,
BTN2A3P, BTN3A1, BTN3A2, BTN3A3, BTRC, BUB1, BUB1B, BUB3, BUD13, BUD31, BYSL, BZW1, BZW2, C10orf53, C10orf55, C10orf71, C10orf88, C10orf95, C11orf21, C11orf24, C11ORF48, C11orf52, C11orf58, C11orf65, C11orf68,
C11orf71, C11orf86, C11orf91, C11orf96, C12orf42, C12orf43, C12orf57, C12orf60, C14orf119, C14orf180, C14orf39, C14orf93, C15orf40, C15orf61, C15orf62, C16orf46, C16orf54, C16orf86, C16orf95, C17orf100, C17orf58, C17orf75, C18ORF21, C18orf32, C18orf54,
C19orf12, C19orf25, C19orf33, C19orf44, C19orf47, C19orf48P, C19orf53, C19orf73, C1D, C1GALT1, C1GALT1C1, C1orf116, C1orf122, C1orf159, C1orf174, C1orf198, C1orf21, C1orf216, C1orf220, C1orf226, C1orf35, C1orf50, C1orf52, C1orf53, C1orf74,
C1QA, C1QBP, C1QC, C1QL4, C1QTNF3, C1QTNF6, C1RL, C1RL-AS1, C1S, C20orf144, C20orf203, C20orf204, C20orf96, C21orf58, C21orf91, C21orf91-OT1, C22orf23, C22orf39, C22orf46P, C2CD2, C2CD2L, C2CD3, C2CD4D, C2CD5, C2orf15,
C2orf42, C2orf66, C2orf68, C2orf69, C2orf76, C3, C3AR1, C3orf18, C3orf38, C3orf52, C3orf62, C3orf80, C4orf33, C4orf36, C4orf46, C5AR1, C5AR2, C5orf15, C5orf22, C5orf24, C5orf34, C6orf120, C6orf52, C6orf62, C6orf89,
C7, C7orf25, C8G, C8orf44, C8orf44-SGK3, C8orf58, C8orf76, C8orf82, C9orf163, C9orf40, C9orf43, C9orf72, C9orf78, C9orf85, CA1, CA11, CA13, CA2, CA5B, CA5BP1, CA8, CAAP1, CAB39, CAB39L, CABIN1,
CABLES1, CABLES2, CABYR, CACFD1, CACNA1E, CACNA1S, CACNA2D4, CACNB1, CACNB3, CACTIN, CACTIN-AS1, CACUL1, CACYBP, CAD, CADPS2, CAGE1, CAHM, CALB1, CALB2, CALCB, CALCOCO1, CALCOCO2, CALCRL, CALHM2, CALHM5,
CALHM6, CALM1, CALM2, CALM3, CALML4, CALN1, CALR, CALR3, CALU, CAMK1, CAMK1D, CAMK2D, CAMK2G, CAMK4, CAMKK1, CAMKK2, CAMKMT, CAMLG, CAMP, CAMSAP1, CAMSAP2, CAMTA1, CAMTA2, CAND1, CAND2,
CANT1, CANX, CAP1, CAPG, CAPN1, CAPN10, CAPN15, CAPN2, CAPN5, CAPN7, CAPN8, CAPNS1, CAPRIN1, CAPRIN2, CAPS2, CAPZA1, CAPZA2, CAPZB, CARD11, CARD16, CARD19, CARD6, CARD8, CARD8-AS1, CARD9,
CARF, CARHSP1, CARINH, CARM1, CARMIL1, CARMIL2, CARMIL3, CARNMT1, CARS1, CARS2, CASC2, CASC3, CASD1, CASK, CASKIN2, CASP10, CASP2, CASP3, CASP4, CASP6, CASP7, CASP8, CASP8AP2, CASP9, CASS4,
CAST, CASTOR1, CASTOR3P, CASZ1, CAT, CATIP, CATSPER2P1, CATSPER4, CATSPERD, CATSPERG, CAV1, CAV2, CAVIN1, CAVIN2, CAVIN3, CBFA2T2, CBFA2T3, CBFB, CBL, CBLB, CBLL1, CBLN1, CBLN3, CBR1, CBR3,
CBR4, CBS, CBX1, CBX2, CBX3, CBX3P2, CBX4, CBX5, CBX6, CBX8, CBY1, CBY2, CC2D1A, CC2D1B, CC2D2B, CCAR1, CCAR2, CCDC102A, CCDC102B, CCDC106, CCDC107, CCDC110, CCDC112, CCDC116, CCDC117,
CCDC12, CCDC121, CCDC122, CCDC124, CCDC126, CCDC127, CCDC13, CCDC134, CCDC136, CCDC137, CCDC138, CCDC14, CCDC142, CCDC144BP, CCDC144CP, CCDC146, CCDC148, CCDC15, CCDC150, CCDC152, CCDC157, CCDC159, CCDC162P, CCDC163, CCDC167,
CCDC169, CCDC169-SOHLH2, CCDC171, CCDC174, CCDC175, CCDC18, CCDC180, CCDC184, CCDC186, CCDC191, CCDC22, CCDC24, CCDC25, CCDC28A, CCDC28B, CCDC32, CCDC34, CCDC38, CCDC39, CCDC42, CCDC43, CCDC47, CCDC50, CCDC51, CCDC57,
CCDC59, CCDC6, CCDC61, CCDC63, CCDC66, CCDC69, CCDC7, CCDC70, CCDC71, CCDC71L, CCDC77, CCDC78, CCDC8, CCDC80, CCDC82, CCDC83, CCDC85A, CCDC85B, CCDC85C, CCDC86, CCDC87, CCDC88A, CCDC88B, CCDC88C, CCDC9,
CCDC90B, CCDC92, CCDC93, CCDC97, CCER1, CCIN, CCL1, CCL22, CCL24, CCL25, CCL27, CCL3, CCL4, CCM2, CCN1, CCNA2, CCNB1, CCNB1IP1, CCNB2, CCNC, CCND2, CCND3, CCNDBP1, CCNE1, CCNE2,
CCNF, CCNG1, CCNG2, CCNH, CCNI, CCNI2, CCNJ, CCNK, CCNL1, CCNL2, CCNO, CCNQ, CCNT1, CCNT2, CCNYL1, CCP110, CCPG1, CCR1, CCR10, CCR8, CCR9, CCRL2, CCS, CCSAP, CCSER2,
CCT2, CCT3, CCT4, CCT5, CCT6A, CCT6A2P, CCT6A3P, CCT6B, CCT7, CCT8, CCT8L2, CCZ1, CCZ1B, CD101, CD14, CD151, CD160, CD164, CD19, CD1D, CD200, CD200R1, CD22, CD226, CD244,
CD247, CD248, CD27, CD274, CD28, CD2AP, CD2BP2, CD300A, CD300LG, CD302, CD320, CD33, CD37, CD38, CD3D, CD3G, CD40, CD44, CD46, CD47, CD48, CD52, CD53, CD55, CD58,
CD59, CD63, CD68, CD69, CD70, CD72, CD74, CD79A, CD79B, CD80, CD81, CD82, CD83, CD84, CD86, CD8A, CD93, CD99L2, CD99P1, CDA, CDADC1, CDAN1, CDC123, CDC14A, CDC14B,
CDC16, CDC20, CDC20B, CDC23, CDC25A, CDC25B, CDC25C, CDC26, CDC27, CDC34, CDC37, CDC37L1, CDC40, CDC42, CDC42BPA, CDC42BPG, CDC42EP1, CDC42EP2, CDC42EP3, CDC42EP4, CDC42EP5, CDC42SE1, CDC42SE2, CDC45, CDC5L,
CDC6, CDC7, CDC73, CDCA2, CDCA3, CDCA4, CDCA5, CDCA7, CDCA7L, CDCA8, CDH15, CDH17, CDH24, CDHR2, CDIN1, CDIP1, CDIPT, CDK1, CDK10, CDK11A, CDK11B, CDK12, CDK13, CDK14, CDK15,
CDK16, CDK17, CDK18, CDK19, CDK2, CDK20, CDK2AP1, CDK2AP2, CDK3, CDK4, CDK5, CDK5R1, CDK5RAP1, CDK5RAP2, CDK5RAP3, CDK6, CDK7, CDK8, CDK9, CDKAL1, CDKL1, CDKL2, CDKL3, CDKL4, CDKL5,
CDKN1A, CDKN1B, CDKN1C, CDKN2A, CDKN2A-AS1, CDKN2AIP, CDKN2B-AS1, CDKN2C, CDKN2D, CDKN3, CDNF, CDON, CDPF1, CDR2, CDR2L, CDS1, CDS2, CDT1, CDV3, CDYL2, CEACAM1, CEACAM18, CEACAM3, CEACAM5, CEACAM8,
CEBPA, CEBPB, CEBPD, CEBPE, CEBPG, CEBPZ, CEL, CELA2A, CELA2B, CELF1, CELF3, CELF6, CELSR2, CELSR3, CEMP1, CENATAC, CENPA, CENPB, CENPC, CENPE, CENPF, CENPH, CENPI, CENPK, CENPL,
CENPM, CENPN, CENPO, CENPP, CENPQ, CENPS, CENPS-CORT, CENPT, CENPU, CENPV, CENPW, CEP104, CEP112, CEP120, CEP126, CEP131, CEP135, CEP152, CEP162, CEP164, CEP170, CEP170B, CEP19, CEP192, CEP20,
CEP250, CEP290, CEP295, CEP350, CEP41, CEP43, CEP44, CEP55, CEP57, CEP57L1, CEP63, CEP68, CEP70, CEP72, CEP76, CEP78, CEP83, CEP85, CEP85L, CEP89, CEP95, CEP97, CEPT1, CERCAM, CERK,
CERS2, CERS4, CERS5, CERS6, CERT1, CES2, CES3, CETN2, CETN3, CETN4P, CFAP107, CFAP119, CFAP126, CFAP141, CFAP184, CFAP20, CFAP206, CFAP20DC, CFAP210, CFAP221, CFAP263, CFAP276, CFAP298, CFAP299, CFAP36,
CFAP410, CFAP418, CFAP43, CFAP45, CFAP52, CFAP53, CFAP57, CFAP58, CFAP61, CFAP68, CFAP69, CFAP70, CFAP77, CFAP90, CFAP97, CFAP97D1, CFD, CFDP1, CFH, CFL1, CFL1P1, CFL2, CFLAR, CFLAR-AS1, CFP,
CGAS, CGB1, CGB2, CGGBP1, CGRRF1, CHAC1, CHAC2, CHAF1A, CHAF1B, CHAT, CHCHD1, CHCHD10, CHCHD2, CHCHD3, CHCHD4, CHCHD5, CHCHD6, CHCHD7, CHCT1, CHD1, CHD1L, CHD2, CHD3, CHD4, CHD6,
CHD7, CHD8, CHD9, CHDH, CHEK1, CHEK2, CHEK2P2, CHERP, CHI3L2, CHIC1, CHIC2, CHKA, CHLSN, CHM, CHML, CHMP1A, CHMP1B, CHMP2B, CHMP3, CHMP4A, CHMP4B, CHMP4C, CHMP5, CHMP6, CHMP7,
CHORDC1, CHP1, CHP2, CHPF, CHPF2, CHPT1, CHRAC1, CHRM1, CHRNA5, CHRNA6, CHRND, CHST10, CHST11, CHST12, CHST14, CHST15, CHST2, CHST7, CHSY1, CHTF18, CHTF8, CHTOP, CHUK, CHURC1, CHURC1-FNTB,
CIAO1, CIAO2A, CIAO2B, CIAO3, CIAPIN1, CIB1, CIB2, CIBAR1, CIBAR1-DT, CIC, CIDEC, CIDECP1, CIITA, CILK1, CILP, CIMAP1B, CIMAP1C, CIMAP3, CIMIP5, CIMIP6, CINP, CIP2A, CIPC, CIRBP, CIRBP-AS1,
CIRSR, CISD1, CISD2, CISD3, CISH, CIT, CITED1, CITED2, CITED4, CIZ1, CKAP2, CKAP2L, CKAP4, CKAP5, CKB, CKLF, CKLF-CMTM1, CKS1B, CKS2, CLASP1, CLASP2, CLASRP, CLBA1, CLCC1, CLCF1,
CLCN2, CLCN3, CLCN5, CLCN6, CLCN7, CLDN10, CLDN12, CLDN15, CLDN6, CLDN7, CLDND1, CLDND2, CLEC10A, CLEC11A, CLEC16A, CLEC17A, CLEC2D, CLEC7A, CLECL1, CLGN, CLHC1, CLIC2, CLIC3, CLIC4, CLIC6,
CLINT1, CLIP1, CLIP2, CLIP4, CLK1, CLK2, CLK4, CLLU1-AS1, CLMN, CLN3, CLN5, CLN6, CLN8, CLNS1A, CLOCK, CLP1, CLPB, CLPP, CLPTM1, CLPTM1L, CLPX, CLSPN, CLSTN1, CLSTN3, CLTA,
CLTB, CLTC, CLTCL1, CLU, CLUH, CLUHP3, CLUL1, CLYBL, CMAHP, CMAS, CMBL, CMC1, CMC2, CMC4, CMIP, CMKLR1, CMPK1, CMPK2, CMSS1, CMTM3, CMTM4, CMTM6, CMTM7, CMTR1, CMTR2,
CNBP, CNDP2, CNEP1R1, CNIH1, CNIH2, CNIH4, CNKSR1, CNKSR3, CNN1, CNN2, CNNM2, CNNM3, CNNM4, CNOT1, CNOT10, CNOT11, CNOT2, CNOT3, CNOT4, CNOT6, CNOT6L, CNOT7, CNOT8, CNOT9, CNP,
CNPPD1, CNPY2, CNPY3, CNPY4, CNR1, CNRIP1, CNST, CNTD1, CNTFR, CNTNAP1, CNTROB, COA1, COA3, COA4, COA5, COA6, COA7, COA8, COASY, COCH, COG1, COG2, COG3, COG4, COG5,
COG6, COG7, COG8, COIL, COL12A1, COL14A1, COL16A1, COL18A1, COL19A1, COL1A1, COL1A2, COL23A1, COL26A1, COL4A3, COL4A4, COL6A4P1, COL6A5, COL8A2, COL9A2, COLEC11, COLGALT1, COLGALT2, COMMD1, COMMD10, COMMD2,
COMMD3, COMMD3-BMI1, COMMD4, COMMD6, COMMD7, COMMD8, COMMD9, COMT, COMTD1, COP1, COPA, COPB1, COPB2, COPE, COPG1, COPG2, COPS2, COPS3, COPS4, COPS5, COPS6, COPS7A, COPS7B, COPS8, COPS9,
COPZ1, COQ10A, COQ10B, COQ2, COQ3, COQ4, COQ5, COQ6, COQ7, COQ8A, COQ8B, COQ9, CORIN, CORO1B, CORO1C, CORO2A, CORO6, CORO7, CORO7-PAM16, COTL1, COX10, COX11, COX14, COX15, COX16,
COX17, COX18, COX19, COX20, COX4I1, COX5A, COX5B, COX6A1, COX6B1, COX6C, COX7A2, COX7A2L, COX7B, COX7C, COX8A, COXFA4, COXFA4L2, COXFA4L3, CPA1, CPAP, CPD, CPEB1, CPEB2, CPEB3, CPEB4,
CPED1, CPLANE2, CPLX2, CPNE1, CPNE2, CPNE3, CPNE4, CPNE7, CPNE8, CPNE9, CPOX, CPPED1, CPQ, CPS1, CPSF1, CPSF2, CPSF3, CPSF4, CPSF6, CPSF7, CPT1A, CPT2, CPTP, CPXM1, CPZ,
CR1, CR1L, CR2, CRABP2, CRACR2A, CRACR2B, CRADD, CRAMP1, CRAT, CRB2, CRBN, CRCP, CREB1, CREB3, CREB3L1, CREB3L2, CREB3L3, CREB3L4, CREBBP, CREBL2, CREBRF, CREBZF, CREG1, CRELD1, CRELD2,
CREM, CRH, CRIM1, CRIP1, CRIP2, CRIPT, CRISP3, CRISPLD2, CRK, CRKL, CRLF2, CRLF3, CRLS1, CRNDE, CROCCP2, CROT, CRPPA, CRTAP, CRTC1, CRTC2, CRTC3, CRY1, CRY2, CRYAB, CRYBB1,
CRYBB2P1, CRYBG1, CRYBG2, CRYL1, CRYM, CRYZ, CRYZL1, CS, CSAD, CSAG1, CSDE1, CSE1L, CSF1, CSF2RB, CSF3, CSF3R, CSGALNACT2, CSK, CSKMT, CSMD3, CSNK1A1, CSNK1D, CSNK1E, CSNK1G1, CSNK1G2,
CSNK1G3, CSNK2A1, CSNK2A2, CSPP1, CSRNP1, CSRNP2, CSRP1, CSRP2, CST3, CST9, CSTB, CSTF1, CSTF2, CSTF2T, CSTF3, CSTPP1, CT55, CT62, CTBP1, CTBP1-DT, CTBP2, CTBS, CTC1, CTCF, CTCFL,
CTDNEP1, CTDP1, CTDSP1, CTDSP2, CTDSPL, CTDSPL2, CTF1, CTH, CTHRC1, CTIF, CTNNA1, CTNNAL1, CTNNB1, CTNNBIP1, CTNNBL1, CTNND1, CTNS, CTPS1, CTPS2, CTR9, CTRB1, CTSA, CTSB, CTSC, CTSD,
CTSF, CTSH, CTSL, CTSO, CTSS, CTSV, CTSZ, CTTN, CTTNBP2NL, CTU1, CTU2, CTXN1, CUEDC1, CUEDC2, CUL1, CUL2, CUL3, CUL4A, CUL5, CUL7, CUL9, CUTA, CUTC, CUX1, CWC15,
CWC22, CWC25, CWC27, CWF19L1, CWF19L2, CXADR, CXCL1, CXCL10, CXCL11, CXCL12, CXCL2, CXCL3, CXCL8, CXCR1, CXCR3, CXCR4, CXCR5, CXorf38, CXorf58, CXorf65, CXXC1, CXXC1P1, CXXC4, CXXC5, CYB561,
CYB561A3, CYB561D1, CYB561D2, CYB5A, CYB5B, CYB5D1, CYB5D2, CYB5R1, CYB5R2, CYB5R3, CYB5R4, CYB5R5, CYBA, CYBC1, CYBRD1, CYC1, CYCS, CYCSP52, CYFIP1, CYFIP2, CYLD, CYP1B1, CYP1B1-AS1, CYP20A1, CYP26A1,
CYP27B1, CYP2R1, CYP2S1, CYP2U1, CYP3A5, CYP46A1, CYP4F22, CYP4V2, CYP51A1, CYREN, CYRIA, CYRIB, CYS1, CYSRT1, CYSTM1, CYTH1, CYTH2, CYTH3, CYTH4, CYTOR, CZIB, D2HGDH, DAAM1, DAB2, DACT3,
DAD1, DAG1, DAGLA, DAGLB, DALRD3, DANCR, DAP, DAP3, DAPK1, DAPK2, DAPK3, DAPP1, DARS1, DARS2, DAZAP1, DAZAP2, DBF4, DBF4B, DBI, DBIL5P, DBN1, DBNDD2, DBNL, DBP, DBR1,
DBT, DCAF10, DCAF11, DCAF12, DCAF13, DCAF15, DCAF16, DCAF17, DCAF4, DCAF5, DCAF6, DCAF7, DCAF8, DCAKD, DCBLD1, DCBLD2, DCDC1, DCHS2, DCK, DCLRE1A, DCLRE1B, DCLRE1C, DCP1A, DCP1B, DCP2,
DCPH1, DCPS, DCTD, DCTN1, DCTN2, DCTN3, DCTN4, DCTN5, DCTN6, DCTPP1, DCUN1D1, DCUN1D2, DCUN1D3, DCUN1D4, DCUN1D5, DCXR, DDA1, DDAH1, DDAH2, DDB1, DDB2, DDHD1, DDHD2, DDI2, DDIAS,
DDIT3, DDIT4, DDN, DDOST, DDR2, DDRGK1, DDX1, DDX10, DDX11, DDX11L2, DDX12P, DDX17, DDX18, DDX19A, DDX19B, DDX20, DDX21, DDX23, DDX24, DDX25, DDX27, DDX28, DDX31, DDX39A, DDX39B,
DDX3X, DDX41, DDX42, DDX46, DDX47, DDX49, DDX5, DDX50, DDX51, DDX52, DDX54, DDX55, DDX56, DDX59, DDX6, DDX60, DDX60L, DEAF1, DECR1, DECR2, DEDD, DEDD2, DEF6, DEFB132, DEFB133,
DEGS1, DEK, DELE1, DEMA1, DENND10, DENND10P1, DENND11, DENND1A, DENND1B, DENND1C, DENND2B, DENND2C, DENND2D, DENND3, DENND4A, DENND4B, DENND5A, DENND5B, DENND6A, DENND6B, DENR, DEPDC1, DEPDC1B, DEPDC4, DEPDC5,
DEPP1, DEPTOR, DERA, DERL1, DERL2, DERL3, DES, DESI1, DESI2, DET1, DEUP1, DEXI, DFFA, DFFB, DGAT1, DGAT2, DGCR2, DGCR6, DGCR6L, DGCR8, DGKA, DGKD, DGKE, DGKH, DGKQ,
DGLUCY, DGUOK, DHCR24, DHCR7, DHDDS, DHDH, DHFR, DHFR2, DHODH, DHPS, DHRS1, DHRS11, DHRS12, DHRS13, DHRS3, DHRS4, DHRS4-AS1, DHRS7, DHRS7B, DHRSX, DHTKD1, DHX15, DHX29, DHX30, DHX33,
DHX34, DHX35, DHX36, DHX37, DHX38, DHX40, DHX57, DHX58, DHX8, DHX9, DIABLO, DIAPH1, DIAPH2, DIAPH3, DICER1, DICER1-AS1, DIDO1, DIMT1, DIP2A, DIP2B, DIPK1A, DIPK2A, DIRAS1, DIRC3, DIS3,
DIS3L, DIS3L2, DISC1, DISP1, DISP3, DIXDC1, DKC1, DKFZP434A062, DKKL1, DLAT, DLD, DLEC1, DLEU1, DLEU2, DLG1, DLG2, DLG4, DLG5, DLGAP1, DLGAP2, DLGAP5, DLK2, DLL1, DLL3, DLL4,
DLST, DLX1, DLX2, DLX3, DMAC2, DMAC2L, DMAP1, DMBX1, DMC1, DMRTC2, DMTF1, DMTN, DMWD, DMXL1, DMXL2, DNA2, DNAAF1, DNAAF11, DNAAF19, DNAAF2, DNAAF3, DNAAF4-CCPG1, DNAAF5, DNAAF6, DNAAF8

Set: TBL1XR1
transducin (beta)-like 1 X-linked receptor 1. The protein encoded by this gene has sequence similarity with members of the WD40 repeat-containing protein family. The WD40 group is a large family of proteins, which appear to have a regulatory function. It is believed that the WD40 repeats mediate protein-protein interactions and members of the family are involved in signal transduction, RNA processing, gene regulation, vesicular trafficking, cytoskeletal assembly and may play a role in the control of cytotypic differentiation. [provided by RefSeq, Jul 2008] (NCBI Entrez Gene Database, 79718)
Link: http://www.ncbi.nlm.nih.gov/gene/79718
